Phenotype: Short 5th metacarpal
Species: Homo sapiens
Database: Human Phenotype Ontology gene annotations
Description: Short fifth metacarpal bone.
Identifier: HP:0010047
Synonyms: Fifth metacarpal hypoplasia; Hypoplastic 5th metacarpal; Short fifth metacarpal; Short fifth metacarpals; Shortened 5th long bone of hand
Parent terms: is a Aplasia/Hypoplasia of the 5th metacarpal; is a Short metacarpal

Genes with this phenotype in their diseases (15):
- BMP2 (bone morphogenetic protein 2): short stature, facial dysmorphism, and skeletal anomalies with or without cardiac anomalies 1 (OMIM:617877)
- COL11A2 (collagen type XI alpha 2 chain): otospondylomegaepiphyseal dysplasia, autosomal recessive (OMIM:215150, 3/3)
- ERI1 (exoribonuclease 1): Hoxha-Aliu syndrome (OMIM:620662, 1/1)
- FERMT1 (FERM domain containing kindlin 1): Kindler epidermolysis bullosa (ORPHA:2908, occasional)
- FGF16 (fibroblast growth factor 16): syndactyly type 8 (OMIM:309630, 2/2)
- FLNA (filamin A): otopalatodigital syndrome type 1 (OMIM:311300)
- GNAS (GNAS complex locus): Pseudohypoparathyroidism type 1A (ORPHA:79443, frequent); Pseudohypoparathyroidism type 1C (ORPHA:79444, frequent); Pseudopseudohypoparathyroidism (ORPHA:79445, frequent)
- HOXD13 (homeobox D13): syndactyly type 5 (OMIM:186300, 6/13); Brachydactyly-syndactyly, Zhao type (ORPHA:93409, very frequent)
- LBR (lamin B receptor): Pelger-Huet anomaly (OMIM:169400, 1/11); regressive spondylometaphyseal dysplasia (OMIM:618019, 1/1)
- NOG (noggin): proximal symphalangism 1 (OMIM:185800)
- PRKG2 (protein kinase cGMP-dependent 2): spondylometaphyseal dysplasia, pagnamenta type (OMIM:619638, 1/3)
- RUNX2 (RUNX family transcription factor 2): metaphyseal dysplasia-maxillary hypoplasia-brachydacty syndrome (OMIM:156510)
- SMC3 (structural maintenance of chromosomes 3): Cornelia de Lange syndrome 3 (OMIM:610759, 1/2)
- SRCAP (Snf2 related CREBBP activator protein): Floating-Harbor syndrome (OMIM:136140, 2/9)
- SVBP (small vasohibin binding protein): neurodevelopmental disorder with ataxia, hypotonia, and microcephaly (OMIM:618569, 2/8)
